Organism: Homo sapiens
Source: Harmonizome
Biomolecular interactions between metabolites and proteins, such as processing enzymes, curated from literature

beta-Ionone: BCO2
  An ionone that is but-3-en-2-one substituted by a 2,6,6-trimethylcyclohex-1-en-1-yl group at position 4. (Chemical Entities of Biological Interest Ontology, CHEBI_32325)
trans,cis-Lauro-2,6-dienoyl-CoA: ECI1, ECI2, EHHADH
Beta-D-Glucopyranuronic acid: GUSB
  A D-glucopyranuronic acid in which the anomeric centre has beta-configuration. (Chemical Entities of Biological Interest Ontology, CHEBI_28860)
2-Oxo-3-hydroxy-4-phosphobutanoic acid: PSAT1
CL(20:4(8Z,11Z,14Z,17Z)/20:3(5Z,8Z,11Z)/18:2(9Z,12Z)/18:2(9Z,12Z)): APOH, CRLS1, LCLAT1
Beta-Alanyl-CoA: ABAT
  An acyl-CoA that is the S-(beta-alanyl) derivative of coenzyme A. (Chemical Entities of Biological Interest Ontology, CHEBI_15507)
Prostaglandin D2: HPGDS, PTGDR, PTGDS
  A member of the class of prostaglandins D that is prosta-5,13-dien-1-oic acid substituted by hydroxy groups at positions 9 and 15 and an oxo group at position 11 (the 5Z,9alpha,13E,15S- stereoisomer). (Chemical Entities of Biological Interest Ontology, CHEBI_15555)
(-)-trans-Carveol: CYP2C19, CYP2C9
Dihydroneopterin phosphate: RUVBL2
Chondroitin D-glucuronate: DSE
  A mucopolysaccharide composed of repeating beta-D-glucopyranuronosyl-(1->3)-beta-D-N-acetylgalactosaminyl units. (Chemical Entities of Biological Interest Ontology, CHEBI_16137)
Coenzyme Q9: COQ3
7 alpha,26-Dihydroxy-4-cholesten-3-one: CYP27A1, HSD3B7
CDP-DG(18:1(11Z)/20:4(5Z,8Z,11Z,14Z)): CDIPT, CDS1, CDS2, PGS1
CL(18:2(9Z,12Z)/18:2(9Z,12Z)/18:2(9Z,12Z)/18:1(9Z)): APOH, CRLS1, LCLAT1
Sinapyl alcohol: PRDX6
  A primary alcohol, being cinnamyl alcohol hydroxylated at C-4 and methoxylated at C-3 and -5. (Chemical Entities of Biological Interest Ontology, CHEBI_28813)
GDP-4-Dehydro-6-deoxy-D-mannose: GMDS, GFUS
1D-myo-Inositol 3-phosphate: IMPA1, IMPA2, INPP4A, INPP4B, ISYNA1
  A myo-inositol monophosphate that has formula C6H13O9P. (Chemical Entities of Biological Interest Ontology, CHEBI_18169)
trans-2-Enoyl-OPC6-CoA: ACOX1, ACOX3
  An organic molecule that has formula C37H58N7O18P3S. (Chemical Entities of Biological Interest Ontology, CHEBI_80453)
Guanosine 2',3'-cyclic phosphate: CNP
adenosylcob(III)yrinic acid a,c-diamide: MMAB
  A cobalt corrinoid that is cob(III)yrinic acid a,c-diamide having a 5'-adenosyl group attached to the central cobalt atom. (Chemical Entities of Biological Interest Ontology, CHEBI_2482)
4a-Methylzymosterol-4-carboxylic acid: HSD17B7, MSMO1, NSDHL
N-Formyl-L-aspartate: ACY3, ASPA
  A doubly-charged N-acyl-L-alpha-amino acid anion resulting from deprotonation of both carboxy groups of N-formyl-L-aspartic acid. (Chemical Entities of Biological Interest Ontology, CHEBI_16923)
DL-Dopa: DDC, TH, TYR
Methionine sulfoxide: MSRA, MSRB2, MSRB3
3-Oxo-OPC8-CoA: ACAA1
  An organic molecule that has formula C39H62N7O19P3S. (Chemical Entities of Biological Interest Ontology, CHEBI_80451)
4,6-Dideoxy-4-oxo-dTDP-D-glucose: TGDS
CL(18:2(9Z,12Z)/18:2(9Z,12Z)/18:1(11Z)/18:1(9Z)): APOH, CRLS1, LCLAT1
Gentisate aldehyde: AOX1
CL(22:6(4Z,7Z,10Z,13Z,16Z,19Z)/18:2(9Z,12Z)/18:2(9Z,12Z)/18:1(11Z)): APOH, CRLS1, LCLAT1
5-Methylthioribulose 1-phosphate: APIP, MRI1

Collection: HMDB Metabolites of Enzymes
